Phenotype: Cerebral hemorrhage
Species: Homo sapiens
Database: Human Phenotype Ontology gene annotations
Description: Hemorrhage into the parenchyma of the brain.
Identifier: HP:0001342
Synonyms: Bleeding in brain; Cerebral haemorrhage; Intracerebral haemorrhage; Intracerebral hemorrhage
Parent terms: is a Intracranial hemorrhage
Child terms with annotated genes: Recurrent cerebral hemorrhage (1); Antenatal intracerebral hemorrhage (2)

Genes with this phenotype in their diseases (75):
- EPAS1 (endothelial PAS domain protein 1): Sporadic pheochromocytoma/secreting paraganglioma (ORPHA:276621, frequent)
- HADHB (hydroxyacyl-CoA dehydrogenase trifunctional multienzyme complex subunit beta): mitochondrial trifunctional protein deficiency 2 (OMIM:620300, 1/1)
- SDHA (succinate dehydrogenase complex flavoprotein subunit A): Hereditary pheochromocytoma-paraganglioma (ORPHA:29072, frequent)
- CFH (complement factor H): HELLP syndrome (ORPHA:244242, very rare)
- ENG (endoglin): Hereditary hemorrhagic telangiectasia (ORPHA:774, occasional); telangiectasia, hereditary hemorrhagic, type 1 (OMIM:187300)
- PIK3CA (phosphatidylinositol-4,5-bisphosphate 3-kinase catalytic subunit alpha): Meningioma (ORPHA:2495, very rare); Familial cerebral cavernous malformation (ORPHA:221061, very frequent)
- EXT2 (exostosin glycosyltransferase 2): seizures-scoliosis-macrocephaly syndrome (OMIM:616682, 2/4)
- KRIT1 (KRIT1 ankyrin repeat containing): Familial cerebral cavernous malformation (ORPHA:221061, very frequent)
- MDH2 (malate dehydrogenase 2): Hereditary pheochromocytoma-paraganglioma (ORPHA:29072, frequent)
- SDHB (succinate dehydrogenase complex iron sulfur subunit B): Hereditary pheochromocytoma-paraganglioma (ORPHA:29072, frequent); Sporadic pheochromocytoma/secreting paraganglioma (ORPHA:276621, frequent)
- FN1 (fibronectin 1): Fibronectin glomerulopathy (ORPHA:84090, occasional)
- SMO (smoothened, frizzled class receptor): Meningioma (ORPHA:2495, very rare)
- BAP1 (BRCA1 associated deubiquitinase 1): Meningioma (ORPHA:2495, very rare)
- SUFU (SUFU negative regulator of hedgehog signaling): Meningioma (ORPHA:2495, very rare)
- STAT2 (signal transducer and activator of transcription 2): pseudo-TORCH syndrome 3 (OMIM:618886, 2/2)
- MAX (MYC associated transcriptional regulator X): pheochromocytoma (OMIM:171300); Hereditary pheochromocytoma-paraganglioma (ORPHA:29072, frequent)
- COL4A1 (collagen type IV alpha 1 chain): HANAC syndrome (ORPHA:73229, occasional); brain small vessel disease 1 with or without ocular anomalies (OMIM:175780, 12/16)
- LMOD2 (leiomodin 2): cardiomyopathy, dilated, 2G (OMIM:619897, 1/1)
- HELLPAR (HELLP associated long non-coding RNA): HELLP syndrome (ORPHA:244242, very rare)
- NOTCH3 (notch receptor 3): CADASIL (ORPHA:136, occasional)
- NF1 (neurofibromin 1): Hereditary pheochromocytoma-paraganglioma (ORPHA:29072, frequent)
- APP (amyloid beta precursor protein): ABeta amyloidosis, Italian type (ORPHA:324713, very frequent); ABetaL34V amyloidosis (ORPHA:324703, very frequent); ABeta amyloidosis, Iowa type (ORPHA:324708, very frequent); 1 more
- PDCD10 (programmed cell death 10): cerebral cavernous malformation 3 (OMIM:603285, 15/28); Familial cerebral cavernous malformation (ORPHA:221061, very frequent)
- FH (fumarate hydratase): Hereditary pheochromocytoma-paraganglioma (ORPHA:29072, frequent)
- KIF1B (kinesin family member 1B): pheochromocytoma (OMIM:171300); Hereditary pheochromocytoma-paraganglioma (ORPHA:29072, frequent)
- GALE (UDP-galactose-4-epimerase): thrombocytopenia 13, syndromic (OMIM:620776, 3/5)
- DNMT3A (DNA methyltransferase 3 alpha): Sporadic pheochromocytoma/secreting paraganglioma (ORPHA:276621, frequent)
- GGCX (gamma-glutamyl carboxylase): vitamin K-dependent clotting factors, combined deficiency of, type 1 (OMIM:277450, 1/4)
- FGB (fibrinogen beta chain): Familial afibrinogenemia (ORPHA:98880, occasional)
- F13B (coagulation factor XIII B chain): Congenital factor XIII deficiency (ORPHA:331, frequent)
- DLST (dihydrolipoamide S-succinyltransferase): Hereditary pheochromocytoma-paraganglioma (ORPHA:29072, frequent)
- EPOR (erythropoietin receptor): primary familial polycythemia due to EPO receptor mutation (OMIM:133100)
- GDF2 (growth differentiation factor 2): Hereditary hemorrhagic telangiectasia (ORPHA:774, occasional)
- JAK2 (Janus kinase 2): primary familial polycythemia due to EPO receptor mutation (OMIM:133100); polycythemia vera (OMIM:263300)
- ESAM (endothelial cell adhesion molecule): neurodevelopmental disorder with intracranial hemorrhage, seizures, and spasticity (OMIM:620371, 2/2)
- RET (ret proto-oncogene): pheochromocytoma (OMIM:171300); Hereditary pheochromocytoma-paraganglioma (ORPHA:29072, frequent); Sporadic pheochromocytoma/secreting paraganglioma (ORPHA:276621, frequent)
- BRCC3 (BRCA1/BRCA2-containing complex subunit 3): Moyamoya angiopathy-short stature-facial dysmorphism-hypergonadotropic hypogonadism syndrome (ORPHA:280679, frequent)
- SDHD (succinate dehydrogenase complex subunit D): Hereditary pheochromocytoma-paraganglioma (ORPHA:29072, frequent); Sporadic pheochromocytoma/secreting paraganglioma (ORPHA:276621, frequent)
- ACVRL1 (activin A receptor like type 1): telangiectasia, hereditary hemorrhagic, type 2 (OMIM:600376); Hereditary hemorrhagic telangiectasia (ORPHA:774, occasional)
- TRAF7 (TNF receptor associated factor 7): Meningioma (ORPHA:2495, very rare)
- ARHGEF15 (Rho guanine nucleotide exchange factor 15): brain small vessel disease 5 with osteoporosis (OMIM:621331, 1/1)
- SDHAF2 (succinate dehydrogenase complex assembly factor 2): Hereditary pheochromocytoma-paraganglioma (ORPHA:29072, frequent)
- FCGR2C (Fc gamma receptor IIc (gene/pseudogene)): Immune thrombocytopenia (ORPHA:3002, very rare)
- SMAD4 (SMAD family member 4): Hereditary hemorrhagic telangiectasia (ORPHA:774, occasional); juvenile polyposis/hereditary hemorrhagic telangiectasia syndrome (OMIM:175050, 2/2)
- USP18 (ubiquitin specific peptidase 18): pseudo-TORCH syndrome 2 (OMIM:617397, 5/6)
- SMARCE1 (SWI/SNF related BAF chromatin remodeling complex subunit E1): Meningioma (ORPHA:2495, very rare)
- AMOTL1 (angiomotin like 1): craniofaciocardiohepatic syndrome (OMIM:621192, 1/1)
- CD46 (CD46 molecule): HELLP syndrome (ORPHA:244242, very rare)
- OAS2 (2'-5'-oligoadenylate synthetase 2): autoimmune interstitial lung, joint, and kidney disease (OMIM:621409, 1/1)
- ABCC6 (ATP binding cassette subfamily C member 6): pseudoxanthoma elasticum (OMIM:177850)
- F13A1 (coagulation factor XIII A chain): Congenital factor XIII deficiency (ORPHA:331, frequent)
- NIT1 (nitrilase 1): brain small vessel disease 4 (OMIM:621313, 3/6)
- TMEM127 (transmembrane protein 127): pheochromocytoma (OMIM:171300); Hereditary pheochromocytoma-paraganglioma (ORPHA:29072, frequent)
- LAMB1 (laminin subunit beta 1): adult-onset leukoencephalopathy without lacunae (OMIM:621424, 1/1)
- IKBKG (inhibitor of nuclear factor kappa B kinase regulatory subunit gamma): autoinflammatory disease, X-linked (OMIM:301081, 3/3)
- ACTA1 (actin alpha 1, skeletal muscle): congenital myopathy 2c, severe infantile, autosomal dominant (OMIM:620278, 1/1)
- CCM2 (CCM2 scaffold protein): cerebral cavernous malformation 2 (OMIM:603284); Familial cerebral cavernous malformation (ORPHA:221061, very frequent)
- SMARCB1 (SWI/SNF related BAF chromatin remodeling complex subunit B1): Meningioma (ORPHA:2495, very rare)
- NF2 (NF2, moesin-ezrin-radixin like (MERLIN) tumor suppressor): Meningioma (ORPHA:2495, very rare)
- CST3 (cystatin C): ACys amyloidosis (OMIM:105150); ACys amyloidosis (ORPHA:100008, very frequent)
- PDGFB (platelet derived growth factor subunit B): Meningioma (ORPHA:2495, very rare)
- CFI (complement factor I): HELLP syndrome (ORPHA:244242, very rare)
- SH2B3 (SH2B adaptor protein 3): primary familial polycythemia due to EPO receptor mutation (OMIM:133100)
- SNORD118 (small nucleolar RNA, C/D box 118): Leukoencephalopathy with calcifications and cysts (ORPHA:542310, occasional)
- AKT1 (AKT serine/threonine kinase 1): Meningioma (ORPHA:2495, very rare)
- SLC25A11 (solute carrier family 25 member 11): Hereditary pheochromocytoma-paraganglioma (ORPHA:29072, frequent)
- ADA2 (adenosine deaminase 2): Sneddon syndrome (OMIM:182410, 1/4)
- ZFX (zinc finger protein X-linked): intellectual developmental disorder, X-linked, syndromic 37 (OMIM:301118, 1/18)
- PROS1 (protein S): thrombophilia due to protein S deficiency, autosomal recessive (OMIM:614514, 1/1)
- VHL (von Hippel-Lindau tumor suppressor): Chuvash polycythemia (OMIM:263400); pheochromocytoma (OMIM:171300); Hereditary pheochromocytoma-paraganglioma (ORPHA:29072, frequent); 1 more
- FLNA (filamin A): heterotopia, periventricular, X-linked dominant (OMIM:300049, 1/1)
- SDHC (succinate dehydrogenase complex subunit C): Hereditary pheochromocytoma-paraganglioma (ORPHA:29072, frequent)
- FGA (fibrinogen alpha chain): Familial afibrinogenemia (ORPHA:98880, occasional)
- FGG (fibrinogen gamma chain): Familial afibrinogenemia (ORPHA:98880, occasional)
- TERT (telomerase reverse transcriptase): Meningioma (ORPHA:2495, very rare)

Further genes annotated to more specific terms (2):
CPT2 NDE1
